Organism: Mus musculus
Source: Alliance of Genome Resources curated wild-type expression
Aspect: anatomical structure

Genes expressed here (65):
- Adam19 (ADAM metallopeptidase domain 19): (TS20, RNA in situ) PMID:38331475; (TS21, RNA in situ) PMID:38331475
- Adgre1 (adhesion G protein-coupled receptor E1): (TS22, immunohistochemistry) PMID:10878804
- Adra2a (adrenergic receptor, alpha 2a): (TS21, RNA in situ) PMID:9415717
- Aimp1 (aminoacyl tRNA synthetase complex-interacting multifunctional protein 1): (TS21, RNA in situ) PMID:11232242
- Aldh1a2 (aldehyde dehydrogenase family 1, subfamily A2): (TS20, RNA in situ) PMID:23553814; (TS20, RNA in situ) PMID:22387209; 1 more
- Apaf1 (apoptotic peptidase activating factor 1): (TS22, immunohistochemistry) PMID:20349273
- Arid1a (AT-rich interaction domain 1A): (TS20, RNA in situ) PMID:11318604
- Bhlhe41 (basic helix-loop-helix family, member e41): (TS20, RNA in situ) PMID:12175508; (TS22, RNA in situ) PMID:12175508; 1 more
- Bmp2 (bone morphogenetic protein 2): (TS20, RNA in situ) PMID:19327734
- Cdca4 (cell division cycle associated 4): (TS22, RNA in situ) PMID:16546331; (TS21, RNA in situ) PMID:16546331; 1 more
- Cdh3 (cadherin 3): (TS21, RNA in situ) PMID:15805154
- Cdkn1a (cyclin dependent kinase inhibitor 1A): (TS22, immunohistochemistry) PMID:20349273
- Col23a1 (collagen, type XXIII, alpha 1): (TS20, RNA in situ) PMID:16728390
- Ctsd (cathepsin D): (TS21, RNA in situ) PMID:16987511
- Cux2 (cut-like homeobox 2): (TS20, RNA in situ) PMID:12971989
- Dgkz (diacylglycerol kinase zeta): (TS20, RNA in situ) PMID:9657393
- Dido1 (death inducer-obliterator 1): (TS20, RNA in situ) PMID:10393935
- Dkk1 (dickkopf WNT signaling pathway inhibitor 1): (TS22, RNA in situ) PMID:10559490
- Dmpk (dystrophia myotonica-protein kinase): (TS24, immunohistochemistry) PMID:18729234
- Dusp6 (dual specificity phosphatase 6): (TS20, RNA in situ) PMID:11960712
- Efna2 (ephrin A2): (TS20, RNA in situ) PMID:8903354
- Efna5 (ephrin A5): (TS20, RNA in situ) PMID:8903354
- Gdf5 (growth differentiation factor 5): (TS20, RNA in situ) PMID:15371327
- Gja1 (gap junction protein, alpha 1): (TS20, RNA in situ) PMID:14729836
- Hlx (H2.0-like homeobox): (TS20, RNA in situ) PMID:8901056; (TS22, RNA in situ) PMID:8901056
- Hmgcr (3-hydroxy-3-methylglutaryl-Coenzyme A reductase): (TS20, RNA in situ) PMID:12829805
- Hoxa13 (homeobox A13): (TS21, RNA in situ) PMID:23553814; (TS20, RNA in situ) PMID:23553814
- Hsd17b7 (hydroxysteroid (17-beta) dehydrogenase 7): (TS20, RNA in situ) PMID:12829805
- Hsph1 (heat shock 105kDa/110kDa protein 1): (TS21, immunohistochemistry) PMID:9431456
- Igfbp2 (insulin-like growth factor binding protein 2): (TS20, RNA in situ) PMID:10926090
- Igfbp5 (insulin-like growth factor binding protein 5): (TS22, RNA in situ) PMID:10926090; (TS21, RNA in situ) PMID:10926090
- Jade1 (jade family PHD finger 1): (TS20, knock-in reporter) PMID:14612400
- Lrp4 (low density lipoprotein receptor-related protein 4): (TS20, RNA in situ) PMID:16517118
- Lrrc32 (leucine rich repeat containing 32): (TS22, RNA in situ) PMID:8840187
- Lrrk2 (leucine-rich repeat kinase 2): (TS22, RNA in situ) PMID:20403420; (TS24, RNA in situ) PMID:20403420
- Mmp11 (matrix metallopeptidase 11): (TS22, RNA in situ) PMID:9508784
- Msx1 (msh homeobox 1): (TS22, knock-in reporter) PMID:16157866
- Msx1os (msh homeobox 1 opposite strand): (TS22, RNA in situ) PMID:16157866
- Msx2 (msh homeobox 2): (TS20, RNA in situ) PMID:11861914
- Mtf2 (metal response element binding transcription factor 2): (TS20, RNA in situ) PMID:17266133
- Nectin4 (nectin cell adhesion molecule 4): (TS23, RNA in situ) PMID:20691405
- Nfia (nuclear factor I/A): (TS22, RNA in situ) PMID:9056636
- Nfib (nuclear factor I/B): (TS22, RNA in situ) PMID:9056636
- Pdia3 (protein disulfide isomerase associated 3): (TS20, RT-PCR) PMID:15858817; (TS20, western) PMID:15858817; 2 more
- Prdx1 (peroxiredoxin 1): (TS21, western) PMID:15858817; (TS21, RT-PCR) PMID:15858817; 2 more
- Prdx2 (peroxiredoxin 2): (TS21, western) PMID:15858817; (TS20, western) PMID:15858817
- Prdx5 (peroxiredoxin 5): (TS20, western) PMID:15858817; (TS21, western) PMID:15858817
- Prdx6 (peroxiredoxin 6): (TS20, western) PMID:15858817; (TS21, western) PMID:15858817
- Rcor2 (REST corepressor 2): (TS21, RNA in situ) PMID:11578870
- Resf1 (retroelement silencing factor 1): (TS22, RNA in situ) PMID:15861396; (TS20, RNA in situ) PMID:15861396
- Ror1 (receptor tyrosine kinase-like orphan receptor 1): (TS21, RNA in situ) PMID:11429290
- S1pr2 (sphingosine-1-phosphate receptor 2): (TS20, RNA in situ) PMID:18924241
- S1pr3 (sphingosine-1-phosphate receptor 3): (TS20, RNA in situ) PMID:18924241
- Sall3 (spalt like transcription factor 3): (TS21, RNA in situ) PMID:11231076
- Septin5 (septin 5): (TS21, RNA in situ) PMID:10940632
- Serpina5 (serine (or cysteine) peptidase inhibitor, clade A, member 5): (TS24, immunohistochemistry) PMID:20229239
- Sgca (sarcoglycan, alpha (dystrophin-associated glycoprotein)): (TS21, RNA in situ) PMID:25091331; (TS20, RNA in situ) PMID:25091331
- Shh (sonic hedgehog signaling molecule): (TS21, RT-PCR) PMID:29255029
- Slit2 (slit guidance ligand 2): (TS21, RNA in situ) PMID:10349621
- Sox8 (SRY (sex determining region Y)-box 8): (TS20, knock-in reporter) PMID:19638316
- Tbx2 (T-box 2): (TS20, RNA in situ) PMID:14723846
- Tbx3 (T-box 3): (TS20, RNA in situ) PMID:14723846
- Trp53inp2 (transformation related protein 53 inducible nuclear protein 2): (TS21, RNA in situ) PMID:17238154
- Twist1 (twist basic helix-loop-helix transcription factor 1): (TS20, RNA in situ) PMID:8573722
- Vwa2 (von Willebrand factor A domain containing 2): (TS22, immunohistochemistry) PMID:14506275

Further genes annotated to more specific terms (216):
Abca1 Abl1 Acvr1 Adamts5 Adamts8 Akr1a1 Amer1 Angpt2 Anxa3 Anxa5 Anxa8 Arid5b Atoh8 Avil Bad Bag1 Bambi Bcl2 Bhlha9 Bid Bmp4 Bmp7 Bmpr1a Bmpr1b Casp14
Casp3 Casp4 Casp8 Casp9 Ccdc88a Ccn1 Ccn4 Cd36 Cd40 Cdh5 Cdh6 Cdk5 Chuk Cideb Cip2a Col3a1 Creb5 Csf1r Ctnnb1 Ctsb Cxcl12 Cyp26b1 Daam1 Dach1 Dapk1
Dbx2 Dcc Dhrs3 Dipk2a Dkk2 Dkk3 Dll1 Dync1i2 Efnb3 Ephb3 Erg Fap Fas Fasl Fbn1 Fbn2 Fgf20 Fgf8 Fhl1 Fndc3a Fras1 Fstl1 Galnt9 Gas1 Gas2
Gdf11 Gli2 Gli3 Glis3 Grk2 Has1 Has2 Has3 Hes1 Hmgn1 Hoxa11 Hoxa5 Hoxd11 Hoxd12 Hoxd13 Id1 Id2 Id3 Ifit1 Igf1 Igf1r Igf2bp1 Igfbp3 Igfbp4 Irx3
Irx4 Irx5 Irx6 Itih5 Itpr1 Jazf1 Kif26b Klf6 Klhl5 Kmt2c Lamp1 Lhx9 Limk1 Lmo7 Lmx1b Lpl Lrrtm1 Lsamp Mab21l2 Mafb Mecom Meis2 Mical3 Mkks Mkx
Msr1 Myb Naip1 Ndrg3 Negr1 Nell2 Neo1 Nod1 Nr2f1 Nr2f2 Ntmt1 Ntmt2 Ofd1 Opcml Osbpl6 Osr1 Pam Pax1 Pbx3 Pclaf Pcsk6 Plcxd2 Plk2 Plpp3 Pomc
Por Prickle1 Prrx2 Psmc2 Ptchd4 Rara Rarb Rbp1 Rdh10 Rgcc Ripk1 Robo2 Ror2 Rras2 Rspo3 S1pr1 Sall1 Sgk1 Ski Skil Slc16a2 Slc26a7 Slc35g2 Slc8a1 Slit3
Snai2 Sned1 Sostdc1 Sox11 Stambpl1 Tbx5 Thsd7a Tmem119 Tmem121 Tmem26 Tnfrsf1a Tnfsf12 Tns3 Tpm1 Traf3 Trem2 Trp63 Trp73 Trpm2 Tshz1 Tshz2 Ube2i Unc13c Unc5b Unc5c
Usp9x Vcan Vim Vps26b Wif1 Wnt2b Wnt4 Wnt5a Wnt6 Wrnip1 Wt1 Zeb1 Zeb2 Zfhx3 Zic5 Zmiz1

Structure: limb interdigital region
Identifier: EMAPA:32618
Parent terms: part of autopod
Child terms with annotated genes: limb interdigital region mesenchyme (101); limb interdigital region skin (3); interdigital region epithelium (2); forelimb interdigital region (170); hindlimb interdigital region (129)
